Set: CTCF_A549_hg19_3 (part 2 of 2)
Species: Homo sapiens
Database: Harmonizome dataset ENCODE Transcription Factor Binding Site Profiles
Set type: transcription factor binding site profile
Association: gene-transcription factor binding site profile associations by binding of transcription factor near transcription start site of gene in cell line
Measurement: transcription factor DNA-binding by ChIP-seq

Genes, continued:
HBQ1, CCDC107, CREB3L4, NT5C, CTR9, ZBTB7B, ULK2, NAE1, SPOCD1, NIP7, TPH2, GTF2H2C_2, PTPRD, CACYBP, LOC388242, SLC35G2, TCF12, PCDHA11, UCK2, DRD3, CHRNA7, MROH8, SOD2, TOMM40L, NOMO3,
CDC42EP1, SECISBP2L, PSMC5, CDK11B, FGFR4, PCDHA1, STAG2, CASKIN2, WDR73, PLRG1, TMEM109, EFHD1, RCVRN, GBX2, ADGRG2, CTNNA3, MIF4GD, MST1, CLDN2, TCEAL1, MDM2, PHLDB1, DNLZ, AADAT, NIPBL,
LOC81691, HIBCH, PLPP3, IL27RA, FOXN2, MAP3K13, LINC00240, PCDHGA11, H2AB2, SH3RF1, HACD1, FBXO34, MLLT10P1, ZPBP, KCTD20, EIF2D, TATDN1, DAB2, TUBBP5, BTF3, THADA, SELENOS, CAV1, RICTOR, UBTF,
LOC100507600, AP1G2, KCNJ5-AS1, UNC5B, VPS37D, PRIM2, UBE2G1, SNX33, EHD4, UGT2B17, MAP3K6, INCENP, LOC150776, ACCS, MPV17L2, PRPF40A, SEC14L5, PRMT2IP, CEMIP2, CYB5R1, MORC2-AS1, EID2, NBPF10, ZFP91, VSIR,
ATXN7L3, MIR4514, PDE11A, PTBP3, ADORA1, MRPL16, FAM156A, STAU2, HOMER3, DET1, GAPVD1, PSMD1, P2RY2, EPRS1, LOC642852, PRR5, C12orf57, PPP1R3E, SCNN1G, CCDC124, CALM2, SORT1, FMN2, CEBPD, PIEZO1,
IRGQ, DNPH1, FAM66A, CCR1, SLIRP, RFFL, BRSK2, ANKS6, ACKR3, CABLES2, NOP53, UBXN4, SNORA7A, LOC90784, TPTE2P6, MIR1224, LOC440300, KCTD12, LCOR, SPATA31C1, IGFBP4, CDC42SE1, C15orf40, RDH10, KDM7A,
ALOXE3, PCDHGA6, LRP4, P2RY13, KIFC3, KIFAP3, TRIB1, GLIS2, NT5DC2, MIPOL1, LRRN3, SGF29, FYB2, KAZALD1, SCN2A, APMAP, FAM216A, HAPLN1, DLL3, ARHGEF12, MYRF, NDUFAF3, CBX4, DNAJC11, PCDHAC1,
PDGFD, COL27A1, SEPHS2, MIR4683, SFTPA2, MIR3939, LYST, MIR3675, PSMC4, VCL, MIR1245B, ZNF772, AKR1B15, MIR320B1, DPH7, VIM, PCDHA12, ARSG, FCGR1CP, LINC02210, ARHGAP19, P4HTM, CCNI2, LINC00254, RAI1,
TLR6, SPTB, CLDN6, ZC3H12C, ANKRD52, EIF2S1, IFNG, CXADR, SOST, SNORA71D, TCP11, HERC6, COPS7B, ANKRD13D, TIGD3, B4GALNT1, GRPR, CILK1, TP53I11, ARSI, TCAF1, SLC12A2, PRSS27, ADPRS, F10,
SLC27A2, AQP3, AP5S1, PRAC2, POLR2C, RGS20, PCOLCE, APOBEC1, PRKCG, CA11, AMIGO2, GABRA5, GDF5, ZSWIM7, STK26, DDX18, MIR4672, CDK9, PTGES2, SNORA17B, MIR124-3, RGPD5, MYOG, ZNF341, CEMIP,
MIR3614, ADRA2A, TNFRSF10D, ZNF425, ASB9P1, RBCK1, BTG2, CDK17, UBE2O, FIGN, LOC727710, NRN1, DPEP3, LOC648691, COL13A1, ZSWIM4, PIGV, BLTP3A, LPXN, ACSM1, TGM2, NCCRP1, UQCC4, LOC100132287, TPBG,
KCNA2, SLC25A37, ANKRD18DP, VDR, RGMB, KCNJ12, CAPRIN2, PAIP2, LOC642236, WDR70, MPV17, SYS1-DBNDD2, PPP1R3C, ANXA11, INSRR, CELSR3, OMP, LOC100507140, NFATC4, PPP1R9A, ATP8B2, PSORS1C2, TRPC7, SYS1, CFAP299,
SCNN1A, MTNR1A, CCL1, YY1, MIR614, BHLHE41, FLT3LG, OR4F29, ARFIP1, PSMF1, UBAC2, SNORA70, SRGAP1, SCRN2, OMA1, MPC1, BTN2A3P, ELMOD2, ADAMTS7, MIR3074, MRPL11, AP1B1P1, CREB5, NR4A1, OR4S1,
MARCHF2, MIR4687, PTMA, LENEP, LMBR1, HAS2, SCAF8, LIN54, CRIP3, ASNSD1, DPH1, BICDL1, H1-10, MIR17HG, LMTK2, SEMA3F, RASGRP1, GNAS-AS1, GSTA2, ENOSF1, MIR1306, HS3ST1, TMEM105, GRIN2A, MITD1,
LOC100288778, LOC100507577, UTP6, NDUFB10, MIDN, CYP3A7, STOML1, MFHAS1, SEPTIN4, JUN, SPP1, SCAP, FRG1BP, RIPOR3, CASP10, GLUD2, CRACDL, CLGN, CENPS-CORT, QRFP, SVIL, GRAMD1C, INTS15, CDA, AFAP1L2,
PCDHA10, SNAR-I, PPP6C, GTSE1, CCDC144BP, SLCO4C1, GYG2P1, MERTK, MIF, SLC66A1LP, MIR4505, CERS1, CPEB1, HIBADH, MARCHF9, UBE2H, YARS2, SLC22A11, CSF3, PPIF, CCDC87, PIERCE1, BDH2, ALK, RPRM,
NFU1, SNAR-A14, BOLL, TTC31, MIR1243, LOC283731, TSPAN15, CNNM1, MED23, SBDSP1, GTF3A, SNORD50B, PCDHA2, FGFR1, METTL2A, MORC4, C2CD5, BCAS4, IL12B, DHRS4-AS1, MAP4K5, FAM53B, DTD1, MAP3K4, POU2F1,
COL5A1, PPA2, TMCO6, PTDSS2, ZNF582, ADAM15, SNAR-C1, CAMK2D, MST1P2, BMPER, NTMT1, ADGRB2, RAX, RAB14, RHOT2, SUGT1P3, AQP7P1, TYW1B, ELOVL7, COCH, PCDHGA5, ZNF219, PTGS2, NBN, MRPL39,
TPRA1, NADK2, FOXO1, MYO3A, B4GALT4, CA14, P2RY11, SLC35E4, GATB, MIR3615, FAM43A, PGCKA1, LIN28B, CD274, USP4, STAMBP, B2M, MIR4472-2, SNAI2, FOXA1, ANKRD39, VPS35L, LONP1, SYNM, GPRASP2,
TAF3, MECOM, ASTL, YWHAG, FAM133B, PRPF18, COPS5, CT45A3, SNORD54, COL1A2, NIBAN2, PXN, IGF1R, MARCKSL1, ODAD1, DCXR, ARL5C, DCTN6, DNAJC22, KEL, AHSG, LOC730101, COPZ1, RGPD8, ZGRF1,
R3HCC1, G3BP1, SPRY2, NANOS2, FMC1, CEP126, ENDOG, PPP1R3B, C18orf54, SLC14A2, VTRNA1-1, MIR4531, PRMT5, NUDT8, MTMR4, DEK, BPIFA2, NKD2, AHCY, RGPD6, P3H4, SNX18, ATP6V0D1, IGF2, AKR1C2,
TTLL12, KLC3, ARAP1, SELENOM, POU6F1, MAN1C1, SBDS, TFEB, LINC02716, RSF1, STX3, LRRC8C, DEFB121, ARL15, HGSNAT, LOC100506474, NEK1, SAMD5, INTS7, P3H3, ZSCAN2, MRPS30, AKAP8L, RAVER2, MBD3,
TOP1P1, LOC642361, SYT12, APBA1, KLF1, HSD17B14, THBS3, OR4N5, ELOA2, PSG7, RTP3, RBIS, DCLRE1B, MIS18BP1, KIF9, PPM1F, NRXN2, CHCHD6, C6orf89, LINC01011, GNAI1, SNAR-B2, ZNF839, BAMBI, CD300LG,
NOM1, SUN5, FAXC, ADRB3, TENT5A, TGFB1, TMEM255A, CYP27B1, SLC6A8, LOC100499194, JAK2, JKAMP, ZNF652, SIRT4, SLC10A3, LOC63930, MIR200C, TFAP2C, ZNF385A, RAD51L3-RFFL, IFT46, TMC5, ZNF589, F8A3, NOL9,
TDRD7, CXorf66, LINC01600, APLN, TFAM, ABHD5, SNAR-A1, PRKCD, NEURL2, NUGGC, NECTIN2, JAG2, CDC42EP4, LINC01621, FGFBP3, COG8, TLR5, PELO, CNEP1R1, NME9, GRAMD2A, CENPL, CDK2AP1, NBR2, ENOPH1,
TMEM95, TRIM13, C1orf115, STEAP2, F5, SPICE1, RAD52, IGF2-AS, LOC100507194, CFAP97D1, DOCK5, ABLIM3, ELOF1, TLE1, MIR4724, RNF139, TMEM185B, KIAA1549L, SOD3, VNN3P, DNMT3A, PDZD9, ULK4P3, ITGB3, BNIP2,
CATSPER4, AZIN1, PTH2, CDH23, SOAT1, TCAP, SATB2, OXCT2, SNHG11, NPY2R, MIR4652, ATP1B3, DNTTIP1, EFNB2, GPN3, LOC284294, CDH1, PPP1R9B, CARD9, KCNIP2, UBQLN1, LRRC8C-DT, CBLL1, MTMR9LP, SLC39A13,
BMS1P1, BCL7C, AVPI1, NOTUM, SNX22, LOC154761, MIR3130-2, SH2D5, PCP4, MRGPRG-AS1, SLC18B1, UMODL1-AS1, HES1, LOC344967, RHOG, KIAA1549, TAF12, GSS, ALDH9A1, PCDHGB2, FAM223B, PATZ1, RTN4R, CARNMT1, KISS1R,
NMT2, DUSP1, GULP1, MRPL30, BCS1L, TMEM134, SDK1, COL5A2, PPP4R2, THRB, LOC145783, ASB6, CCR10, HMCN1, ZFC3H1, SLC24A3, SP1, TYRO3, ZNF398, CEP43, PAPPA, LOC100132062, FBXO42, SLC25A44, CFTR,
TMEM102, SLC25A15, LXN, SIPA1, DENND1C, LKAAEAR1, CD8A, PCDHB8, WNK1, CCDC7, ZNF449, FAM224B, MTRES1, ATP6V1A, HNF1B, CTSB, SF3A2, PPDPF, UPK3A, VPS35, PRMT3, TTC21B, RPS14, RNF216, SH3RF3,
ZNF7, TMEM65, OCRL, SLC16A14, JMJD8, ARHGAP4, CRB2, PGPEP1, KIF1B, NPY1R, LRRC59, CSMD3, ECSIT, GUSBP4, WDR18, SOS1, CDC50B, ELF3, STMP1, IGSF22, SRD5A3, HCG25, SYT17, NKAIN3, MACROH2A2,
PLEKHA7, SAMD4A, METTL21A, ERCC4, FBXO4, INPP5A, ESYT1, CXorf58, ATM, HROB, BAX, CYP46A1, TFE3, CLN3, MESTIT1, ADRM1, KCNA7, KIFC2, ATP6V1G2, FGD6, CHST11, NECAP2, MIR4443, ITGA1, TRIR,
LRRC4C, PCDHGA12, ELL, MGST3, SERPINE2, SYNRG, SENP3-EIF4A1, NDUFAF4, ZNF282, SERHL2, OR2T1, SVIP, TRAM1, SPDYE6, PRLHR, ZNF280C, SRSF4, GABRB1, GYG1, CCDC184, IDH1, SLC26A5, SLC35E2B, FAM215A, EIF1,
TBC1D25, VTN, FEM1A, TNFRSF11A, CAPN5, MAGIX, YKT6, PGM2, LTBP1, VPS13D, ADPGK, ASF1B, CADPS, TNFAIP8L2-SCNM1, MIR4673, ARL6IP6, SEC31B, SFRP4, CGB2, PENK, SPR, TMEM238, MRPL34, FAM224A, BICDL3P,
CDC37, CARMIL1, CDK13, RASL11A, RPL36, ALOX12P2, NSFL1C, TMEM106C, GALNS, KLK10, MIR1184-2, HES3, NPAT, FNDC8, FSTL4, CTTNBP2NL, AJUBA, MUCL1, DDX5, DUSP23, TGFB1I1, ZDHHC8, CDK3, CENPN, PEAK1,
CYB5D1, MAP4K4, TNFRSF21, RTL9, TMEM31, CHMP4C, METRN, LOC100505478, BRI3BP, MARCHF5, TMSB15B, TRIOBP, FGF1, CTXN1, CCDC150, SLC25A19, PCDHGA4, MLLT11, IDUA, PMVK, GADD45G, SLC43A2, RAB34, OXT, LOC100505978,
GEM, GPATCH4, EEIG2, CDC42EP2, DHX8, NAAA, CHRNA3, LRRC49, FAM111A, RASEF, NHEJ1, PI4K2B, DAD1, TMEM200C, RABGGTA, SLC7A7, FAM194C, SNAR-C5, FKBP3, MINDY1, NMUR1, CDC20B, MARVELD2, STK32A, PSMD6,
CDK5RAP3, CPZ, PLEKHA6, CCDC144A, TMEM229B, KCNJ2, NR2F2, NDST3, COG2, PCDHA5, RRAD, MREG, AGFG1, NFATC2, RAB8A, SDK2, HS1BP3, ATG16L1, CHP1, PCDHGA10, CRK, BACE1, INPP1, CELF5, FUCA1,
CMPK1, FAM47E-STBD1, FZD5, CCP110, ADRA2B, SOCS1, FUT8, CHRFAM7A, KCTD18, PRKAA1, GSE1, SGTA, FOXL2, ZNF687, WT1-AS, DUSP11, ANGPT1, MIR145, DNM2, SNAR-F, ATL2, MIR3167, E4F1, PCDHGB1, GCG,
SNAR-A11, SHB, TLN2, CCNF, AAAS, H2AC25, ALKBH1, PER2, UBR2, SHROOM1, HBP1, SCRIB, LOC285847, MED12L, N4BP2L2, CHAF1A, ECI1, PSG1, ICA1L, MLNR, PSG2, SYCP2L, AVIL, RASGRP2, RASSF8,
ADRA1D, TYW3, LOC440117, GLIPR1L2, SLC30A4, NRP1, ANKRD36B, NHSL3, RIN1, SLC13A5, FDPS, BGN, RELT, NMRAL1, MELTF, DFFB, MRPL41, DALRD3, C1orf52, BLVRB, LOX, ABTB2, CTAG1A, ARL8B, TSLIG3C,
C12orf71, LOC100268168, UGT2B15, OXR1, CPA1, FAM66B, MIR138-1, ZNF232, EXOSC3, INPP5K, CMKLR1, C16orf86, UBTD2, LENG9, FAT4, TCERG1, RIMBP3, CENPS, NSMCE4A, SLC61A1, CMPK2, CCDC73, DHRS7, JUP, SCO2,
CLIP1, SLC39A14, FAM78B, SH3PXD2B, SLC25A24, EPB41L4A, COX7B, RPS17, MCFD2, CABP1, HEATR3, GGTA1P, FLRT3, UBE2Q1, MIR638, CYP2A6, PTP4A2, ZW10, PEX1, ESRRA, EIF3C, MIR708, SLURP1, MIR425, DND1,
LSR, CCDC43, APOA5, MAP4K2, H2AC21, SH3GL3, PRELID2, SLC5A5, TBX6, PSMD11, NDRG4, HCRTR1, FAM225A, IMMP2L, KCNJ8, NDUFB6, NCOR2, RAC3, MBD5, CBLN2, CUX2, BOD1L1, LOC440028, ZNF280B, PXT1,
RNF214, ANKRD53, GOT2, GPR3, PGLYRP2, MAN2C1, MLLT1, EIF1B, CTSA, TMEM221, KRT15, MARCKS, C3orf36, CXCL3, CDC14A, USP47, ZDHHC8BP, CNKSR2, UNK, CFAP276, PLA2G10, MAN2A2, IL36R, ZFP91-CNTF, SNORA13,
RPS19, TMBIM4, FKBP11, NEURL1B, EXOG, ARMC12, DMXL2, SNORD33, SNORA37, TMEM192, PDS5A, PVRIG, IL27, CTCF, ITGA8, FJX1, S1PR3, TLCD3B, MARK2, LRATD2, NPPC, VIP, FAM184A, CDON, RILP,
SIRT5, NTRK1, PTPRK, CORIN, ZNF114, GHR, TNNT2, WBP2, ARG2, MXD1, CREB3, PCSK1N, TXNDC9, NPC2, ENC1, VCF2, USH1G, POLR1F, ZFX, ZNF503, LCAT, C1orf56, ZSWIM6, MIR126, OTUD3,
NCOA3, TNFRSF10A, ARFRP1, FST, STIM1, LINC00612, HPCAL1, PCDHGB6, RNASE7, GALNT14, SAMD11, TRAPPC3, PHLDA1, ZBTB33, PAX2, FAM131C, PCSK7, MIR4695, ACOT11, GRIN3A, CTHRC1, SKIL, GATA6, TSPAN16, RAB12,
LOC100133286, HTR7, CAMLG, ITGA3, TIGD6, MIR3913-1, CASTOR3P, ABT1, SNORA17A, UBE3D, TSPAN17, FAM201A, ADD2, NCOA5, FAM223A, HINT2, EHBP1L1, AP3M2, PSTPIP2, RALGDS, CFLAR-AS1, MAZ, MOB3B, FAM221A, H3-3A,
MGARP, BBS12, C1QL4, MIR1322, CCDC88C, C1RL, MAFB, CHD1L, XRCC5, LPIN3, PRDX5, LOC284080, RAD51D, GREB1L, FBXO17, TIGD4, SNORD35A, TMC7, FLJ33534, GAA, SNAR-A12, RNF123, FYTTD1, TIPARP-AS1, RPS26,
CT62, OVCA2, MEG3, WRNIP1, RBPJL, CNOT4, FAM167B, SLIRP-OT1, DLK2, MGAT5B, SNAR-A2, NCBP2, PDGFRA, CNOT6L, SNAPC4, CFAP77, FAM220A, SNX10, DECR1, TRRAP, MIR3155B, ALG13, TP53BP2, MTHFD2, ODR4,
ALG10, REXO2, ELL2, INKA2, POLQ, PDRG1, NAA50, CLCN3, HOXD10, GJD3, RIMBP3C, TSEN34, IFNL3, DLX3, SPACDR, ZNF584, REX1BD, CDH4, GALT, EML1, IRAK2, RBBP5, ATP6V1D, ST6GALNAC2, RNLS,
POLR3E, NUP205, BRCA1, PIGZ, TAF10, MRPS2, MTF1, NLRX1, B3GNT5, SNAR-A9, IFI35, ABCD4, UQCC2, CHPT1, TWSG1, DACT3, DLL4, TACR1, IFT38, NANS, RASA4CP, SLX1A, ZBTB4, CDAN1, TP53INP2,
SPMIP8, MC5R, MIR3613, SMCO4, ABCA17P, FAM234A, TM7SF2, MIX23, MXI1, SNAR-A3, MIR1908, DIP2B, HES4, HELZ2, ATP2B4, HERC5, MCHR1, ZNF3, ZFTA, FNTB, FAR1, LOXHD1, ESR2, RNF215, RBM24,
POU2F3, MEF2D, PSMB7, CKB, PGBD2, SEPTIN7P9, GTF2H2B, PROKR1, TCN2, MIR4664, LOC648987, GAD1, CIZ1, SACK1D, ANKRD20A1, CYP20A1, BACC1, CTDNEP1, SLC14A1, ARF5, SNAR-H, KCNJ6, SBF1, SNAI3, GLOD5,
STX16-NPEPL1, ZC3H7B, SUFU, IVNS1ABP, TTC33, KAT5, SEMA3G, MYOD1, PLCE1, PKNOX2, SAP25, SLC35F1, GPR35, CDR2L, TLR1, C9orf163, ST3GAL5, MIR4645, CST9, SNRPE, OXTR, TMEM18, WT1, ZNRD2, SNORA6,
IARS1, LOC100132356, OR2L13, SQOR, PCDHGA7, BASP1-AS1, SLC29A3, PUS7L, LONRF2, OPN5, OLFML3, ADRA2C, CPEB3, LIN7B, B4GALT7, TP53, SLC2A8, ZNF703, DPP3, SNORD60, EARS2, CIMIP2C, STARD3, FMO4, SYNJ2,
MTMR6, TNS1, PEX7, CTBP2, TBC1D8, GATAD2B, IRX3, FAM66D, SLC30A5, WNT1, EVI5L, CSH1, KIFBP, CIAO3, SRRM4, PFKFB4, FLJ42351, EOLA2, OR2A14, AAMDC, GSDMB, CD14, PRSS35, IRAG1-AS1, NPTX1,
CNPY1, TAMM41, OSGEPL1, CERCAM, FNDC5, CPNE4, LYSMD3, COX6A1, ADCY4, LOC283194, BAG3, CPNE2, SCMH1, MIR141, E2F3, TPD52L1, TK1, TNS2, SOX13, LMO1, NOP14, CHRND, NGDN, ETFDH, EFR3B,
SERTAD3, INSR, ELOVL2, PRPS1, ARL2-SNX15, ZBTB11, JADE3, GSTP1, C8G, WDR38, ANKRD20A4P, PRND, SERTAD1, FGF18, PPM1J, BCAR3, SULF2, SLC25A5-AS1, TM4SF18, BDP1, MT1DP, PRRC2C, NIPAL1, RPS15, PTPRM,
GCFC2, RRH, EXO1, LOC339593, ELN, SPMIP4, CMTM4, LINC00324, RPSA, PSG4, PLXNA2, BBS5, ZNF639, SIX5, ANKRD6, MET, NRF1, RUBCN, FGF14-IT1, MIR184, CDK11A, MICAL3, GALR2, DNASE1, KRTAP5-10,
NALF1, C5AR1, HOOK2, ARHGEF40, TRIM14, LOC727896, SLC25A38, IBA57, TMEM267, METTL8, MIR4678, TUFM, PTPN18, CADM1, ELFN1, HMSD, TDP2, EDN1, RHOC, MIR1915HG, LOC100287042, KCNV1, TTLL4, RPL26, ISY1-RAB43,
STUM, CRH, C1R, IGSF11, AMFR, TEKT4, RBM45, SLC18A1, SERTAD2, CLEC11A, MIR1915, HEBP1, GABBR2, MIR4439, HNRNPH1, ZNF25, TRABD2A, LINC00226, DISP2, TH, MAP3K5, SMAD4, FAF2, PPIP5K1, MARVELD1,
AHSA1, MIR1184-1, PALM2AKAP2, NUS1, CFD, PLCL2, PLEKHA3, TTTY1B, PITPNC1, CCPG1, LOC100505658, CDS2, LOC729737, GPKOW, IL20, CAMTA2, TNNI2, GGTLC2, PCDHB2, PSMD3, AFF1, FAM86C2P, USP22, MPLKIP, GLRA2,
PNMA6B, SH2B1, MIR718, DIPK2A, APBA3, PIGF, OSBPL7, BRPF3, UTP25, MUC1, RNF144A, FAM3C, MIR4322, LOC100128531, PSMG2, SNRPC, IFNL2, PTGR1, PYM1, XDH, BHMT, UQCRC1, THUMPD1, FAM229B, CUX1,
IQCN, ELP5, DYNC1LI2, CIAO1, CALHM5, CA2, AKR1B1, USF2, SAT1, KRTAP7-1, CD81, CDK14, PCDHA9, SEC62, MRPL54, RPN2, LOC100132741, CHD2, CSNK1G1, PYGB, SPART-AS1, GATAD1, MIR3158-2, FOXQ1, MGC72080,
TMBIM6, APOO, BCRP2, PPFIBP2, DMRT2, RIIAD1, STRA13, PCDHB11, DDX46, PDLIM1, MIR1260B, GPR37L1, EPO, FBXO31, NRG1, ZZZ3, SMPD4, DISP3, NFASC, PIM2, GFER, TTC5, COL16A1, LOC100130417, GASK1B,
BIRC2, RHOF, MIR17, PKHD1, NFS1, GGT6, SLC16A1, KLHDC2, AURKAIP1, LYN, OR4K2, ADAMTS19, DUSP9, PLK2, ZNF142, TMPRSS9, RAB5IF, PPME1, TMT1B, LOC100130987, VSX1, IRAK1, INTS14, RPL39L, TM7SF3,
TIPE2, NTS, KIAA1328, NETO2, TTLL3, AMZ1, FGF14, SH2D3A, ITPK1, KLHL12, POLG2, FIS1, DPYSL5, NRARP, KCTD8, LOC100630918, STAM2, CYP26A1, PTHLH, RRAGA, TOMM22, BCORP1, RAP2C, ATP6V1F, TMEM60,
ARTN, APP, TRIM8, RYR2, MAP6D1, FASN, ISY1, ALDH3A2, PPY, NECAB2, MIR548W, DRC8, ASIC1, PSMA7, CCS, MAP3K20, SPNS1, COIL, VEZT, RUSC1-AS1, THAP10, BCR, BAG1, SP9, ITFG2,
ORC4, FOXS1, SLC26A2, RTN4, SH3GL1, MINPP1, TAS1R1, PPP1R26, FKBP7, PCDHGB3, CT45A6, PFDN4, MIR4323, MAPKBP1, CIART, FAM76A, MS4A15, EI24, ATF7IP, COL26A1, MIR3913-2, SFR1, RRN3P1, SPDYE2, PRPF6,
ZNHIT6, NSG1, PRDM1, LRRC71, POU2AF3, LRRC36, SCG2, MIR4291, PRDM9, SPATA31C2, OR4F16, GPRC5A, MESP2, PDLIM7, FBXO11, SDC1, CEP120, NMNAT1, FAHD2A, ALG1L1P, KCNF1, THOC5, MIR2861, MCTP1, FAHD2B,
GP1BB, METTL25B, ICAM1, FCN3, LOC284395, MED20, RBM22, CD160, BHLHE40, STIM2, EPPIN, LOC100289656, CD276, TTC9B, ACOT1, MAN2A1, RBM19, ELAVL3, RBM15B, NEDD4, LANCL3, MRM1, OR7E91P, SRF, HEPACAM2,
PCDHB18P, CNOT11, ST8SIA1, SAMD10, NCR2, TIPARP, EGR2, BCAP31, TCAM1P, MIR1-1HG, PHACTR4, CYC1, SLC44A3, SEPT5-GP1BB, SPINK2, MAML2, ORC2, PCDHB16, GPER1, CLEC18B, ADCK5, WDR19, SRBD1, RBM48, AJM1,
UBXN1, CT45A1, CASP6, NKX2-1, TESK1, PSG5, GRIN3B, KLC2, ARIH1, LOC100288069, MYH16, TYW1, RFK, CNTNAP5, TMED3, WNT7B, ZNF385D, FANCM, SPEF1, STK10, SFTPA1, TIMM44, OR5T1, ABHD14A, USF3,
FAM199X, METTL25, LOC646938, ANKRD20A5P, TMEM50B, SNAR-A13, DAPK2, SNAR-G1, SARS2, SMG7-AS1, VPS36, ITGA6, MIR762, TJP1, GDF9, ATP6V0CP3, CFAP210, ZNF620, CARINH, PITPNM1, DVL1, ABCB8, EDN2, TMEM260, MIR630,
PRAME, FAM66C, VIPAS39, ALDH3B1, CASP7, MCM10, PNMA6A, MRPS34, CHMP5, SAAL1, IL6, ABR, GET4, DDX11L2, ELAPOR2, IL13, NME3, FIMP1, GBX1, ADAMTSL2, EPHB1, SLC6A2, RUSC2, ADRA1B, C17orf75,
THAP2, TOR2A, TAGLN, FAM89B, GPRASP1, MRPL42, TMEM82, ARL6IP1, HECTD2, DLG4, PHOSPHO2-KLHL23, DHRS4L1, SLC7A2, CATSPERD, MYOM3, CCDC66, CRYM, NEURL3, FBXL8, SLC26A6, NSUN4, DYNLL2, CTSO, SPAG1, WDR41,
ZGPAT, LTB4R2, HYAL2, INSYN2A, RGS4, KIRREL1, CENPO, SNAR-A8, PCDH1, RP9, EFEMP1, SH2D4B, ADSL, NDUFAB1, RAB1A, PIGC, GADD45B, ISCA2, PLPP6, CNTNAP3, GRIN2D, TSC22D3, ZCCHC18, DEAF1, POPDC1,
SNX29P1, CRELD1, PLEKHA8P1, SLC9A7, UNC5CL, TMEM74B, MAT2B, TBC1D14, RNF122, CASTOR1, USP42, FBXO33, FBXO16, CSPP1, CACNA2D1, PPP2R5E, VBP1, RRM2, NHS, CMTM3, AQP6, COL12A1, ROR1, PON3, CALCB,
C11orf86, DESI2, LOC728743, SIK1, ADM, CEP162, TIMCC, FOXA2, CCNB2, C6orf141, DNM1, TUBE1, PRDM8, POLR2J, F8A2, TAF15, ERI2, MAP1LC3C, BEST4, SAXO4, ZNF843, TBC1D4, CEBPA, ILF2, SMIM12,
MIR3191, ANO3, DIRC3, LOC727924, ANKRD17, SRXN1, PLXNB3, GH1, MINAR1, RPL36A, TOR4A, PDE5A, TRMO, PLD5, MB, RPP30, SLC32A1, NUDT17, COL9A2, EDAR, LCN8, MRGPRF, SLC67A1-AS, DOK2, ANP32E,
PRSS48, ACVR1C, CCNE2, ZSCAN25, TMEM51-AS1, TLR10, ST6GAL1, SOCS3, MT1IP, LOC728084, VSTM2L, ATL3, BOLA3, HEYL, LAMC3, LAMTOR2, PTK6, TIMM22, WNT7A, MYCBPAP, LINC00466, TRIM4, IGFBP3, MAFG, TTLL11,
ZNF20, RET, BCL2L1, N4BP2, RCOR2, ARV1, FOXC1, H19, ITGA10, GGT7, PIK3CA, SMIM8, KLHL30, FLT4, TMBIM1, ING5, CRIPT, TTLL1, ERBB3, MACF1, ZNF746, SELL, UBE4B, FUBP1, MIR1225,
POC1B, RNF141, RNF150, MED4, DPP8, TSKS, CEACAM8, WNT9A, C2orf72, NFATC1, ERMN, KDM1B, PARP14, GTF2IRD2B, MIR615, UBE2T, RBMS3, MIR129-1, RND3, ACADVL, LTBP2, AGO2, GTF2I, ENKD1, OR2A7,
BRD8, ZNF205, SPRR2A, ESPN, DYNLL1, EML3, TPMT, COXFA4L2, SLC22A8, MADD, UBE2W, HCN1, CALB2, RPL7, SLC31A2, ULBP3, TTPAL, CMTM8, PNPLA4, ERCC5, KDM1A, CCDC59, TRMT112, MATCAP1, LOC100130950,
FLJ36777, RAMP1, ITPR2, LPA, RAB2B, CXCL12, B3GLCT, SLC35F3, GFM2, ALG3, FMNL3, REV1, VMO1, NUDT3, PCDH7, LRRC37A3, BOD1, PPIL4, SDF4, ARK2N, CRNDE, PRIMA1, ABCA3, NFKBIL1, GOSR1,
TMEM92, ZCCHC4, RASIP1, CCDC42, TSR2, SH3GLB1, TRIM45, ANO6, PARP1, LOC285626, SH3BP5L, WAPL, ANKRD44, USP3, TGFA, GUCY1A2, PABPC4, ATP2A3, BOLA2, ZNF777, YBX2, RPL10A, CD80, F8A1, MRPS12,
KRT7, MYC, PLCL1, NTRK2, STXBP3, ZSCAN10, MEGF11, CDKN1C, ZFP42, JRK, SNORA71E, FBXW5, PTRHD1, ABHD6, KCNE1, TPM4, TLR3, ANKRD31, MRPL10, PRR14, ATXN3, ZXDC, LRRC3, GRK2, MOV10,
PAWR, CCDC175, UBE2G2, PCBP2, TMSB15A, USP15, SH2B3, GMIP, ACOT13, EXD3, SPAST, SNAR-A10, TAFA2, ZBTB39, REEP5, DRC12, RPP40, ZNHIT2, LPCAT4, ABCA1, HRK, IL12A, EPHA4, PPM1D, TMEM64,
GDPD2, ATF1, ODAD4, TPGS2, CHST7, MEGF8, SETDB1, RASSF5, SMIM5, FNDC1, TNFRSF14, C12orf56, COPZ2, C7orf57, SLC20A1, SLC25A1, RPS29, ELMO3, AP4B1, PTPN11, ITGAE, GLTPD2, RGS10, LINC01963, SEC13,
SEMA5A, KMT5B, RNF207, MIR1252, MAPK14, RCOR3, SNHG5, CSNK2A2, VPS4A, RAB33B, C2CD4B, ENAH, PKN1, FAM167A, SOFU1, SLIT3, ANKH, TPPP3, GPX8, CD58, RRBP1, COMTD1, GPR142, TSEN54, CSNK1A1,
RPLP0
